# phosphopantothenate--cysteine ligase activity

Organism: Candida albicans SC5314
Source: Gene Ontology annotations
Aspect: molecular function
Evidence codes: IBA biological aspect of ancestor

Catalysis of the reaction: CTP + (R)-4'-phosphopantothenate + L-cysteine = CMP + diphosphate + (R)-4'-phosphopantothenoyl-L-cysteine. Cysteine can be replaced by some of its derivatives.

Genes annotated directly (1):
- CAALFM_C305760WA (phosphopantothenate--cysteine ligase): enables, IBA

Identifier: GO:0004632
Synonyms: phosphopantothenate-cysteine ligase activity; phosphopantothenoylcysteine synthetase activity
Parent terms: is a acid-amino acid ligase activity
